Organism: Rattus norvegicus
Source: Rat Genome Database disease ontology annotations
Evidence codes: ISO sequence orthology; ISS sequence or structural similarity

Genes annotated directly (17):
- Alg1 (ALG1, chitobiosyldiphosphodolichol beta-mannosyltransferase): ISO from ClinVar PMID:14709599
- Alg13 (ALG13, UDP-N-acetylglucosaminyltransferase subunit): ISO from ClinVar PMID:25741868
- Alg3 (ALG3, alpha-1,3- mannosyltransferase): ISO from ClinVar PMID:25741868
- B4galt1 (beta-1,4-galactosyltransferase 1): ISO PMID:11901181 | susceptibility, ISO PMID:11901181
- Dpagt1 (dolichyl-phosphate N-acetylglucosaminephosphotransferase 1): ISO from ClinVar PMID:12872255
- Edem3 (ER degradation enhancing alpha-mannosidase like protein 3): ISO from ClinVar PMID:25741868
- Man2b2 (mannosidase, alpha, class 2B, member 2): ISO from ClinVar PMID:31775018
- Mpdu1 (mannose-P-dolichol utilization defect 1): ISO from ClinVar
- Nus1 (NUS1 dehydrodolichyl diphosphate synthase subunit): ISO from ClinVar PMID:25066056
- Ogt (O-linked N-acetylglucosamine (GlcNAc) transferase): ISS from MouseDO
- Pgm1 (phosphoglucomutase 1): ISO from ClinVar PMID:25741868
- Pmm2 (phosphomannomutase 2): ISO PMID:10066032; ISO from ClinVar PMID:10386614; ISO PMID:11058896
- Rpn2 (ribophorin II): ISO from ClinVar PMID:25741868
- Slc35a2 (solute carrier family 35 member A2): ISO from ClinVar PMID:25741868
- Srd5a3 (steroid 5 alpha-reductase 3): ISO from ClinVar PMID:17576681
- Ssr3 (signal sequence receptor subunit 3): ISO from ClinVar
- Tusc3 (tumor suppressor candidate 3): ISO from ClinVar PMID:25741868

Further genes annotated to more specific terms (62):
- Alg10 (ALG10, alpha-1,2-glucosyltransferase)
- Alg11 (ALG11, alpha-1,2-mannosyltransferase)
- Alg12 (ALG12, alpha-1,6-mannosyltransferase)
- Alg2 (ALG2, alpha-1,3/1,6-mannosyltransferase)
- Alg6 (ALG6, alpha-1,3-glucosyltransferase)
- Alg8 (ALG8, alpha-1,3-glucosyltransferase)
- Alg9 (ALG9, alpha-1,2-mannosyltransferase)
- Ap4e1 (adaptor related protein complex 4 subunit epsilon 1)
- Atp6ap1 (ATPase H+ transporting accessory protein 1)
- Atp6ap2 (ATPase H+ transporting accessory protein 2)
- Atp6v0a2 (ATPase H+ transporting V0 subunit a2)
- Cacna1d (calcium voltage-gated channel subunit alpha1 D)
- Cad (carbamoyl-phosphate synthetase 2, aspartate transcarbamylase, and dihydroorotase)
- Camlg (calcium modulating ligand)
- Cep290 (centrosomal protein 290)
- Cog1 (component of oligomeric golgi complex 1)
- Cog2 (component of oligomeric golgi complex 2)
- Cog3 (component of oligomeric golgi complex 3)
- Cog4 (component of oligomeric golgi complex 4)
- Cog5 (component of oligomeric golgi complex 5)
- Cog6 (component of oligomeric golgi complex 6)
- Cog7 (component of oligomeric golgi complex 7)
- Cog8 (component of oligomeric golgi complex 8)
- Ddost (dolichyl-diphosphooligosaccharide--protein glycosyltransferase non-catalytic subunit)
- Dhrsx (dehydrogenase/reductase X-linked)
- Dicer1 (dicer 1 ribonuclease III)
- Dolk (dolichol kinase)
- Dph1 (diphthamide biosynthesis 1)
- Dpm1 (dolichyl-phosphate mannosyltransferase subunit 1, catalytic)
- Dpm2 (dolichyl-phosphate mannosyltransferase subunit 2, regulatory)
- Dpm3 (dolichyl-phosphate mannosyltransferase subunit 3, regulatory)
- Dus4l (dihydrouridine synthase 4-like)
- Elac2 (elaC ribonuclease Z 2)
- Ext2 (exostosin glycosyltransferase 2)
- Fcsk (fucose kinase)
- Fut8 (fucosyltransferase 8)
- Galnt2 (polypeptide N-acetylgalactosaminyltransferase 2)
- Get4 (guided entry of tail-anchored proteins factor 4)
- Gmppa (GDP-mannose pyrophosphorylase A)
- Igf1 (insulin-like growth factor 1)
- Igf2 (insulin-like growth factor 2)
- Igfals (insulin-like growth factor binding protein, acid labile subunit)
- Igfbp3 (insulin-like growth factor binding protein 3)
- Magt1 (magnesium transporter 1)
- Mgat2 (alpha-1,6-mannosyl-glycoprotein 2-beta-N-acetylglucosaminyltransferase)
- Mogs (mannosyl-oligosaccharide glucosidase)
- Mpi (mannose phosphate isomerase)
- Rft1 (RFT1 glycolipid translocator homolog)
- Scaf4 (SR-related CTD-associated factor 4)
- Slc35a1 (solute carrier family 35 member A1)
- Slc35c1 (solute carrier family 35 member C1)
- Slc37a4 (solute carrier family 37 member 4)
- Slc39a8 (solute carrier family 39 member 8)
- Ssr4 (signal sequence receptor subunit 4)
- Ssx1 (SSX family member 1)
- Stt3a (STT3 oligosaccharyltransferase complex catalytic subunit A)
- Stt3b (STT3 oligosaccharyltransferase complex catalytic subunit B)
- Stx5 (syntaxin 5)
- Tmem165 (transmembrane protein 165)
- Uggt1 (UDP-glucose glycoprotein glucosyltransferase 1)
- Vma12 (vacuolar ATPase assembly factor VMA12)
- Vma22 (vacuolar ATPase assembly factor VMA22)

Disease: congenital disorder of glycosylation
A carbohydrate metabolic disorder that involves deficient or defective glycosylation of a variety of tissue proteins and/or lipids.
Identifier: DOID:5212
Synonyms: carbohydrate-deficient glycoprotein syndrome; carbohydrate-deficient glycoprotein syndromes; congenital disorders of glycosylation
Parent terms: is a physical disorder; is a carbohydrate metabolic disorder
Child terms with annotated genes: congenital disorder of glycosylation type I (41); congenital disorder of glycosylation type II (33); developmental and epileptic encephalopathy 50 (1); alacrima, achalasia, and impaired intellectual development syndrome (1); Congenital Disorder of Glycosylation with Defective Fucosylation (2); Gillessen-Kaesbach-Nishimura Dysplasia (1); SEIZURES, SCOLIOSIS, AND MACROCEPHALY SYNDROME (1)
